# miR-124-3p.2/506-3p

Organism: Homo sapiens
Source: TargetScan Human 7.2
Method: predicted from conserved seed matches in 3' UTRs; 8mer sites are usually the strongest, then 7mer-m8 and 7mer-A1

Predicted targets whose best site is 7mer-a1 (235):
ABHD17C ABHD2 AC129492.6 ACTB ADAM23 AFF3 AGFG1 AGO1 AGO3 AHCYL1 AKAP6 AKIRIN1 AKR7A2 AMER2 ANK1 ANKRD50 ANKRD52 ARF6 ARFIP1 ARHGEF3 ARPP19 ASIC1 ATL3 ATP6V1G1 ATRX
B3GALT1 BICC1 BICD1 BSN BTAF1 C1orf198 C1QL3 C3orf70 CADM1 CADM2 CAPZA1 CASTOR2 CBLN2 CBX5 CDC27 CDC42BPA CDC6 CFL2 CLIC5 CMTM6 CNGA3 CNOT7 CPNE8 CRTC1 CSNK1G2
CUL4A CYLD DCHS1 DCUN1D5 DENND11 DENR DHX40 DIXDC1 DLGAP2 DONSON DPY19L1 DUSP18 DYRK2 ECPAS EDC3 EGR1 EIF3J ENTPD7 EPB41L3 ERC2 ERN1 ETV3 FAM107B FAM20B FAM89A
FBXL7 FOXK2 FSD1 FSTL1 GCN1 GIGYF1 GOLT1B GPAT3 GPR22 GRID2 HDLBP HMGA1 HOXA13 HOXD11 IGF2R ING1 INTU IPMK JPT2 KCNH1 KCNJ3 KCNQ5 KDM1B KICS2 KIF21B
KIF5A KLC2 KRAS LIMA1 LMNB1 LMTK2 LRP10 LRRC40 LRRC75A LYPD6 MAGI2 MAPK7 MARCHF6 MBLAC2 MCCC2 MCM10 MDGA1 METAP2 MGAT4A MICAL2 MIPOL1 MMP16 MN1 MTF2 MTMR6
MYO9B NAB1 NAMPT NBEAL2 NCOR2 NEDD4L NEFM NFIA NHSL3 NRP1 NT5M NUFIP2 OSBPL5 P4HA2 PAG1 PALS1 PBX3 PCARE PDCD10 PDE10A PDE3B PDE7B PDGFA PHC2 PHLDB1
PITPNM3 PJA2 PLOD2 PODXL POTEI PPM1A PPP1R9A PPP4R1 PROX1 PSMB5 PTGFRN PURB QRICH1 RAF1 RAP1B RAP2C RASAL2 RASL10B RICTOR RSBN1L SCN7A SDC2 SDCBP SDK1 SEC62
SEMA4F SFMBT2 SFXN2 SHH SHISAL1 SKIC3 SLC25A25 SLC2A13 SLC35A1 SLC43A2 SLC71A1 SLC7A14 SLK SLMAP SMCHD1 SNRPB2 SOCS3 SPOCK1 SPOPL SPRED2 SPTLC2 SSH3 SYT11 TAFA2 TBC1D1
TBC1D14 TCF20 TIAL1 TIPRL TLL2 TMED7 TMEM229A TPP2 TRABD TRIM2 TRIM71 TRIM9 UBA6 UBE2O UBOX5 UBR3 UGT8 USP37 VDAC2 VDAC3 VGLL4 VPS13A WAPL YTHDF1 ZBTB18
ZBTB5 ZEB1 ZFP3 ZFPM2 ZNF287 ZNF362 ZNF652 ZNF654 ZXDA ZXDB

Predicted targets whose best site is 7mer-m8 (605):
VPS37B NEK9 NEK6 MYH9 LEMD3 PHTF2 DUSP6 BLOC1S6 SLITRK6 TMEM168 TPD52L2 CDC42SE2 MEF2A OSBPL3 TSPOAP1 AP1M2 XKR7 TRAM2 AKT3 OSBPL11 SLC7A8 RAD17 RYR1 C11orf87 HIC1
LONRF1 TMEM178A ZKSCAN8 PLAGL2 ARK2C HS1BP3 GLT8D1 RTN3 RUBCN GNS KDELR2 WASF1 RYR2 RNF144A SRGAP2 PHF6 KIAA0408 PLXNA2 SCML4 CERS2 BRD4 SUSD6 CDYL2 TMEM45A P4HA1
ASPA DNAJB12 PLD5 LPCAT2 TOX PPM1F DRD2 GDAP2 MYPN CYB561D1 STT3A RAI14 CTNS RUFY2 MYZAP HTR2C EFNA5 FRMD4A TRAF3 PPP2R5E MTF1 PLEKHF2 SREK1 MECP2 DNER
FBRSL1 RANBP10 MMP2 PRR14L MON2 EEA1 SRI TEAD1 SP3 XYLT1 CHIC1 DYM TUBG1 BAHD1 WIPF3 TRUB1 PTPRD MAP2K4 JAM2 DCAF12L1 ERMP1 TOR1B GMCL1 FAM135B ZBTB7C
GNAQ PTGR3 CHODL JPH1 NAV2 SLC30A4 RNF217 USP48 KCTD8 MYCBP TJP1 GLI3 EML6 NFATC1 WDFY1 LZIC GXYLT1 KCTD16 GALNT13 TIA1 RHOQ UBE2V2 ENOX1 ULK2 FNDC10
KCTD12 NCKIPSD SLC16A14 NEURL1B PALS2 SLC27A1 FEM1B AIDA DUSP15 SUB1 CADPS COL4A1 RASGEF1A CERT1 LHX9 CAPN6 PSKH1 DPYSL5 STEAP2 BMPR1B CELSR3 TMEM198 GABRB1 VCF1 LHX2
RAB43 FAM53B EPN2 SEMA6A OTUD4 ATP7A MSRA PSEN1 CUL5 ITPRIP MACF1 KCNJ12 CDR2L SCN4B KCNK3 SCAMP2 ETNK1 STAT3 MATN2 SLC31A2 SMARCAD1 PLSCR3 SART3 GALNT1 RAB10
RAB32 SPRTN STAC IAPP JADE1 LCLAT1 LRRC57 PALM2 TMEM263 KLF6 PMEPA1 MINAR1 NDFIP1 RAP1GAP2 AKT2 CACNB4 SLC6A5 IFFO2 GNA13 TMEM41A HIPK1 SUGT1 PARP8 MACROD2 PCDH8
TMEM184B TMEM129 WDR45B ZCCHC24 LMBRD2 TBR1 PPP1R13L POC1B-GALNT4 YOD1 SLC41A2 OLFM3 TMEM181 SLC26A2 SLC48A1 DEPTOR AP3M1 B4GALT6 LRRC1 MLLT1 KCNJ6 GAREM2 SERINC2 MID1 DMD GCDH
EYA2 TENT4B CDC73 PPARGC1B MAP3K3 FLOT2 SCD FAM222B RIMBP2 FKBP1B G3BP1 EDEM1 ATPAF1 USP2 NKAPD1 KLF16 RASSF8 EFNB2 HIPK2 ITGA11 LMAN2L LCOR RRBP1 PTPN9 FMC1-LUC7L2
THAP2 PCYOX1 NCOA2 SAP30L DPH3 EFHD2 KCNE5 NXT2 RAB34 PID1 ZMAT3 SPRY2 MAP1B LRFN1 KDM5A SNX18 SEMA6D CEP68 FHIP1A UBE2W HIF1AN VAMP3 ACVR2A SAR1B LIN28B
ZNRF3 CORO2A MECOM SH3BP5L E2F6 KCNK2 UGGT1 LPCAT3 DNAAF9 GRIN2A OSBP USO1 PRLR RLIM HOOK3 FRS2 STON2 FSTL3 MYRIP TOB2 PITPNA EZH2 LITAF RAB14 ARB2A
PDXK CHD1 ANP32E LIPE APBB2 MLLT3 GREB1L NFIC STOM TRIM45 KLHL42 ZNF503 CPOX NFIX PARP16 NHSL2 ZDHHC17 FZD5 FRRS1L RAD54L2 ATP6V0A2 ZC4H2 CHST1 FSTL4 PHF12
EYA3 DHCR24 NEUROD1 ANKRD13A ZBTB7B ZBTB16 MAP7 MARK1 ANXA5 DPY19L3 RAB4A ZNF772 TBC1D13 RHOU PPFIBP2 TFDP2 EDNRB GALNT4 CGRRF1 OGFOD3 LUC7L2 GRID1 RALGDS PDE2A CNOT2
SPAG9 PPM1L POLH SLC15A4 TMEM178B MPC1 SLC36A1 ABHD3 NUDT3 VAT1 USF3 NACC2 UBE2G2 THOP1 CACNB2 PLEKHH1 GIT2 CNTN1 ELK3 MAU2 SELENOI ZBTB38 GGA1 AFF1 NFASC
BCAT1 BTBD10 TPST2 DNAJC1 PDCD6 ICMT PCGF5 SLC4A8 CSTF3 KANK1 AHR SNX30 VDR STX17 ELOC CACNA2D1 MATCAP2 JAZF1 GRIA2 SLBP UBE2B OTUD3 MYH10 F11R USP14
BACH2 WSB2 TMEM267 SLC19A2 CISD2 ADGRA2 CAPN2 NOL4 MDC1 HBP1 IL17RD CSDE1 PDZD2 TANC2 BCL2L11 RFFL MSRB1 STK35 UACA CD276 DAP NEMP1 PGRMC2 DIP2B VANGL1
TACC1 DDI2 ISG20L2 INF2 SLC44A5 MORC4 NR1D2 CGN TNKS RYBP HELZ PER3 SP2 MGA DYNC1LI2 CDK12 SLAIN2 ASXL2 RSRC2 SORCS1 SPINDOC SNX9 RXRA SFT2D2 ARFGEF3
UNC119B SERTAD4 ZFYVE21 ZNF148 WIPF1 RBM33 SGSM2 PRKD1 ACSL1 ASCC2 RNF11 SGIP1 ZNF219 THEM6 SIX4 JAKMIP3 NACC1 KANK4 TDRP TOM1 C3orf38 CNN3 SP1 RTCB FARP1
PAQR8 IPO4 ECE1 DZIP1 ETF1 PCCB STOX2 TTL TBC1D5 TMED1 P2RX7 SH2B3 ETNK2 ITPRID2 AP1G1 DAB2 AKAP19 IPCEF1 IPO11 MED26 ARHGAP31 SLC44A1 MARCHF8 IQGAP1 PTBP3
STRN CREBRF THRB GPRIN3 ARIH1 SIGMAR1 OSBP2 PLAG1 CCDC28A TTC3 CRTC3 NUP58 SRGAP3 C4orf46 CTSH TXLNA CWC22 POGK CEBPG ENSG00000267618 MAN2A1 TOR1AIP2 HAPSTR1 CXADR TMED8
GGA2 LMF2 ARFGEF2 SESTD1 EYA1 OXSR1 LRRC7 ANTXR2 ADIPOR2 SLC35F5 EMD PLXNB2 PRICKLE2 DTNA TET1 IRF2BP2 PRKAG2 ZNF706 PLXNA3 ABR BRWD1 DCTN4 ZBED4 ALG9 GPC4
HLF MYADM PHACTR2 DDX6 LARP1 CHP1 BEND3 ZDHHC3 SERP1 NR5A2 CCND2 ARHGEF4 DCP1A NPTN ZDHHC14 IRGQ POLR3G USP24 HRH1 PCDH1 STRN3 SOS1 CAMTA2 GJA9 IL11
PIGM TSHZ2 EGR2 PIEZO2 KRR1 WIPF2 NWD2 DESI1 AK3 TRPS1 RYK CREB1 MMD2 UBE2Q2 MTCL3 XKR6 SURF4 CACNA2D2 BMP3 DDX5 GCH1 ISY1-RAB43 PDK2 SRSF6 DIAPH2
SBK1 PTER STIMATE MOCS1 CA5B

Predicted targets whose best site is 8mer (484):
AAK1, ABCA2, ABCC4, ABCD2, ACAA2, ACADM, ACOX1, ADAMTS20, ADI1, AFF4, AGPS, AGRN, AHNAK, AIF1L, AK4, AKT1S1, AL626787.1, ALCAM, ALDH6A1, ALG2, AMMECR1, AMOTL1, AMPD3, ANAPC7, ANGEL1,
ANKFY1, ANXA11, ANXA7, APEX2, ARG2, ARHGDIA, ARHGEF7, ARL5A, ASB1, ATF7IP, ATMIN, ATP11A, ATP6V0E1, B4GALNT3, B4GALT1, BACE1, BAZ2B, BECN1, BMP6, BMPR1A, BPNT2, BRWD3, C1GALT1, C21orf91, C2CD3,
C2orf68, C4orf54, CASC3, CASK, CBFB, CBLN4, CCAR1, CCDC117, CCDC177, CCDC50, CCDC6, CCDC88A, CCL2, CCNT2, CCT5, CD164, CDC14A, CDH11, CDK13, CDK18, CDK4, CDK6, CDKL2, CDON, CEP152,
CEP350, CEP41, CHMP2B, CHSY1, CLCN6, CLDN11, CLOCK, CMTM7, CNTN3, CNTNAP5, COBLL1, COL12A1, COL23A1, COPZ1, COTL1, CPNE5, CPS1, CPT1A, CREB3L2, CSNK1G1, CSTF2, CTDSP1, CTDSP2, CTDSPL, DCUN1D3,
DENND4C, DEPDC1, DESI2, DIAPH1, DICER1, DMXL1, DNASE2, DRAM1, DRP2, DYNC1LI1, DYRK1A, EBF1, EBF3, EFCAB14, ELAPOR2, ELK4, ELL2, ELOVL1, ELOVL5, EML5, EN2, ENPP4, ENTPD5, EPHA3, EPHA7,
EPHX4, ERF, ESRP1, ESYT2, ETS1, ETV1, EXOSC2, EXTL2, EXTL3, EYA4, FAM177A1, FAM199X, FAM219A, FAM219B, FAM234B, FAM78A, FAR1, FBXL4, FBXO28, FBXO30, FGFR2, FGL2, FKBP15, FLNB, FNBP1L,
FOXQ1, FRMD4B, FRMD8, FSD1L, FZD8, GABRA6, GABRE, GAS1, GAS2, GATAD2A, GCC1, GGPS1, GJC1, GK5, GLCE, GLRB, GLTP, GOLGA8A, GOLGA8B, GOLGA8H, GOLGA8IP, GOLGA8M, GOLGA8N, GOLM2, GPBP1,
GPM6B, GPR137B, GPR37, GPR50, GPR85, GSS, GSTO2, GUCD1, GZF1, HDAC4, HDAC5, HEATR1, HEPACAM, HIPK3, HMGXB4, HS3ST3B1, HSPA2, IDE, IGDCC4, IST1, ITFG1, ITPR3, JAG1, KATNA1, KATNBL1,
KCNJ2, KCNJ5, KCNK10, KCNV1, KIAA1671, KIAA1958, KIF2A, KLF13, KLF4, KLHL17, KLHL21, KLHL24, KLHL28, LACTB2-AS1, LAMC1, LANCL3, LARP4B, LCP1, LIMCH1, LINC01560, LIPA, LNCMB1, LOX, LPIN1, LPP,
LRGUK, LRIG1, LRP6, LRRC58, LYSMD3, MAGT1, MAP3K2, MAPK10, MAPK14, MAPK4, MAPRE1, MARCHF7, MBOAT2, MCUR1, MED12L, METTL13, MFSD6, MIGA1, MITF, MLANA, MPZL1, MTDH, MTMR12, MTMR3, MTPN,
MTX3, MYB, MYLIP, MYNN, MYO10, MYO1C, MYO5A, MYORG, MYRF, NANP, NAPEPLD, NATD1, NAV1, NAV3, NCKAP1, NDFIP2, NEGR1, NEUROG3, NFIB, NHLRC3, NID1, NKAIN2, NLGN4X, NPLOC4, NR3C1,
NR3C2, NUDT4, OGFRL1, OIP5, ONECUT3, OSBPL6, OTUD1, PABIR2, PALLD, PAM, PAPOLG, PAPPA, PAPSS2, PAXBP1, PCSK6, PDE4A, PDE4D, PDE7A, PEA15, PEG3, PGM2, PI4K2B, PIAS1, PIK3C2A, PIK3CA,
PLCXD3, PLEKHA6, PLEKHM3, PLIN3, PNN, PNPLA2, POFUT3, PPARA, PPP4R1L, PPP6R2, PPTC7, PRDM4, PRKAA2, PRKG1, PRKX, PRPF40A, PRRC1, PRRX1, PSMD5, PTBP1, PTBP2, PTPN1, PTPN12, PTTG1IP, PURA,
QDPR, QKI, QSER1, RAB11A, RAB27A, RAB2A, RAB9B, RALA, RALGPS1, RALGPS2, RAP2A, RAP2B, RAPGEF1, RAPGEF2, RAVER1, RAVER2, RBM20, RBM24, RBMS1, RBMS3, RCOR1, REEP1, RELA, RERE, RFX1,
RFX3, RFX4, RGS9, RHBDL3, RHOG, RNF128, RNF213, RNF216, ROCK1, ROCK2, RPIA, RPS6KB1, RRAGD, RREB1, RRM2B, RRP36, RWDD4, RYR3, SAMD12, SAMD4B, SASH1, SDAD1, SEC13, SEC61A2, SEC63,
SEMA6C, SEPTIN11, SERTAD3, SETBP1, SGCD, SH3PXD2B, SHROOM3, SIRT1, SLC10A7, SLC16A1, SLC16A13, SLC1A4, SLC25A20, SLC31A1, SLC35B2, SLC35B3, SLC39A9, SLC40A1, SLC4A7, SLC50A1, SLC66A3, SLC6A2, SLC71A2, SLC8A1, SLC9A3-OT1,
SLC9A6, SLIT3, SMARCC1, SNCAIP, SNIP1, SNX6, SORD, SOX12, SPECC1L, SPRY1, SREK1IP1, SRSF9, SSH1, SSR1, ST8SIA1, STAG2, STARD4, STK4, SUCLG2, SUPT7L, SYMPK, SYNC, TAB2, TACC2, TARBP1,
TBC1D9B, TCF3, TCTA, TECTB, TENT2, TEX261, TFE3, TGFBR3, THSD7B, THUMPD3, TLL1, TLR4, TMCC3, TMEM109, TMEM134, TMEM248, TMEM87B, TOR3A, TRAF6, TRIM14, TRIP12, TSN, TTC9, TUB, TXNDC5,
UBL3, UBR1, UBXN2A, UTP4, VANGL2, VAT1L, VMP1, VSNL1, WDR33, WWC3, XKR4, XPO4, YEATS2, YIPF6, ZBTB20, ZBTB39, ZBTB7A, ZCCHC14, ZCWPW2, ZDHHC20, ZDHHC7, ZDHHC8, ZFP36L2, ZKSCAN3, ZKSCAN4,
ZNF292, ZNF318, ZNF326, ZNF391, ZNF449, ZNF507, ZNF546, ZNF605, ZNF608
